GO term: protein transport by the Sec complex
Species: Pseudomonas aeruginosa PAO1
Database: Gene Ontology annotations
Description: The process in which unfolded proteins are transported across the cytoplasmic membrane in Gram-positive and Gram-negative bacteria by the Sec complex, in a process involving proteolytic cleavage of an N-terminal signal peptide.
Identifier: GO:0043952
Parent terms: is a protein transmembrane transport
Aspect: biological process
Evidence codes: IBA biological aspect of ancestor; IDA direct assay; IEA electronic annotation

Genes annotated directly (20):
- cbpD (chitin-binding protein CbpD): involved in, IDA PMID:10671445
- lasA (protease LasA): involved in, IDA PMID:9642203
- lasB (elastase LasB): involved in, IDA PMID:9642203
- lipA (lactonizing lipase): involved in, IDA PMID:7946464
- lipC (lipase LipC): involved in, IDA PMID:10564475
- PA0572 (hypothetical protein): involved in, IDA PMID:20947426
- PA0688 (alkaline phosphatase L): involved in, IDA PMID:11985723
- PA0689 (hypothetical protein): involved in, IDA PMID:22835944
- PA2939 (aminopeptidase): involved in, IDA PMID:9642203
- phoA (alkaline phosphatase): involved in, IDA PMID:3138529
- plcB (phospholipase C): involved in, IDA PMID:15306013
- prpL: involved in, IDA PMID:18203852
- rbsC (ribose ABC transporter permease): involved in, IDA PMID:7901198
- secA (preprotein translocase subunit SecA): involved in, IBA; IEA
- secB (preprotein translocase subunit SecB): involved in, IBA
- secD (preprotein translocase subunit SecD): involved in, IEA
- secE (preprotein translocase subunit SecE): involved in, IBA; IEA
- secF (preprotein translocase subunit SecF): involved in, IEA
- secG (preprotein translocase subunit SecG): involved in, IBA
- secY (preprotein translocase subunit SecY): involved in, IEA
